# MIXL1 (Mix paired-like homeobox)

Organism: Homo sapiens
Source: ChEA3 tissue library, skin
Content: genes co-expressed with the factor in samples of this tissue

Co-expressed genes (300):
RBFOX3, GJD2, SCYL3, KAT7, RP11-570L14.1, IGHVII-44-3, AC005086.2, ANKS1B, AC073657.1, CH17-60O17.11, IGHVII-44-2D, C5orf63, TNFSF13B, LRMDA, AC093826.1, SPATA4, AC006509.7, RP5-1174J21.1, AC000367.1, AL691477.1, RPL21P122, EYA1, AC004953.1, NEUROD2, AC069542.1,
LRRC69, ATAD3C, RP11-34P1.2, AC007347.1, CTB-159G17.3, HMGB1P5, RP3-499B10.3, SIX3, IGHVII-20-3, AC092933.4, RP11-217O12.1, APOBEC3D, KIAA1210, TCEANC2, RP4-655C5.7, IGHVIII-26-1, CTD-3216D2.4, RP11-413N13.1, IGHVIII-67-3, RP11-468N14.8, RP11-529J17.5, CTD-2057D4.2, REXO1L9P, IGHVII-67-1, RP11-1437A8.2,
AC010518.3, RP11-76H14.5, NMTRS-TGA3-1, RP11-395E19.5, USP9YP16, RP11-586K12.5, AC005042.1, AC006499.9, AC008622.1, AC009121.1, AC011380.1, AC012363.1, AC016734.1, AC018902.1, AC022210.1, AC026449.1, AC055866.1, AC063956.1, AC063956.2, AC069499.1, AC073130.2, AC104581.1, AC105009.1, AL138751.1, AL158839.1,
AL162426.1, AL356135.1, AP001888.1, CH17-184J24.2, CH17-184J24.3, CH17-184J24.4, CH17-220P3.1, CH17-220P3.2, CH17-220P3.3, CR759815.1, CR847794.1, CT476828.15, CT476828.7, CT476828.8, GU182339.6, GU182343.5, GU182351.11, GU182354.3, GU182354.5, GU182358.3, IGHD1-1, IGHD1-14, IGHD1-20, IGHD1-26, IGHD1-7,
IGHD1OR15-1A, IGHD1OR15-1B, IGHD2-21, IGHD4-11, IGHD4-17, IGHD4-23, IGHD4-4, IGHD4OR15-4A, IGHD4OR15-4B, IGHD5-12, IGHD5-18, IGHD5-24, IGHD5-5, IGHD5OR15-5A, IGHD5OR15-5B, IGHD6-13, IGHD6-19, IGHD6-25, IGHD6-6, IGHD7-27, IGHV1OR16-2, IGHVIII-22-2, REXO1L10P, RP1-66C13.2, RP11-145M9.2,
RP11-147B8.3, RP11-157B13.10, RP11-23E10.5, RP11-324E6.8, RP11-32B5.4, RP11-483E23.12, RP11-536P16.11, RP6-166C19.17, RP6-166C19.18, RP6-166C19.20, RP6-166C19.23, SPDYE13, TRBD1, TRDD1, TRDD2, TRDD3, USP9YP24, VN1R105P, WI2-1043J20.1, XXBAC-BCX105G6.11, TRIM60P10Y, IGHD3OR15-3A, IGHD3OR15-3B, RP11-726G23.8, ELOCP10,
ELOCP34, ELOCP12, ELOCP6, DNAJC19P2, RAB9AP5, AL049872.1, AC008641.1, RP11-598G2.1, GU182338.2, NUP210P2, GU182352.6, USP9YP33, RP1-81D8.6, RP11-5K16.3, AC010518.2, AC006445.1, LL22NC03-102D1.16, SLC25A1P2, UBDP1, IGHVIII-67-2, RP11-373F14.1, IGLV3-31, TSPY16P, RP11-27G13.5, IGLVVII-41-1,
IGLVI-42, AC137675.1, GNG5P1, TSPY23P, GU182353.5, KRT18P53, IGHVIII-25-1, WI2-2221J1.1, RP11-147B8.2, RP11-536C10.22, RP11-373F14.2, AC017019.1, IGHVIII-5-1, GU182343.7, RP11-144A16.5, XXBAC-B33L19.10, USP9YP35, RP11-475F14.1, RP1-37N7.7, AC007967.2, CH17-223I5.10, AC009892.2, AC126407.1, AC137527.2, AL135842.1,
AC098784.1, RP11-586K12.7, CTC-281M20.3, RP11-856M7.7, AC010154.2, RP11-536C10.17, RPS28P1, IGHVII-65-1, RP11-317O24.3, RP4-608O15.4, RP11-284H12.1, RP11-507A3.1, AC090154.1, MRPS18BP1, TRAPPC2P8, RP11-269M20.2, LA16C-60G3.5, TSPY24P, RP11-5C23.4, AC005176.3, YWHAEP2, PNPLA4P1, RP11-390C19.1, RP11-272G22.1, IGHVII-53-1,
AL133475.1, USP9YP12, AC097463.2, KRTAP9-10P, CT476828.1, CT476828.10, CT476828.12, CT476828.13, CT476828.14, CT476828.16, CT476828.17, CT476828.18, CT476828.19, CT476828.2, CT476828.23, CT476828.24, CT476828.25, CT476828.3, CT476828.4, CT476828.6, CT476828.9, ELOCP9, IGHVIII-47-1, RP11-677O4.5, TSPY14P,
IGHD2OR15-2A, IGHD2OR15-2B, RP11-1118M6.2, RP1-207H1.2, RP11-483E23.10, CRYGGP, TRDJ1, DBET, RBMY1KP, RP11-56L13.6, USP9YP18, RP11-139F9.1, RP5-1114G22.1, RP6-166C19.12, RP6-166C19.13, RP6-166C19.15, RP6-166C19.19, RP6-166C19.21, RP11-536C10.15, IGHVII-62-1, RP11-32D4.1, CTD-3093M3.1, CYP3A137P, RP11-548K12.11, IGHV3-50,
IGHV8-51-1, RP11-192I24.1, RP11-483E23.5, RP11-5P18.11, DASS-397D15.5, USP9YP36, MRPS16P3, USP9YP23, RP11-429G17.2, IGHD3-22, RP11-363E6.1, ELOCP13, CDY19P, ITGAD, KB-1582A10.2, RP11-370P15.1, RP11-100N3.2, RP11-148O7.2, IGHVII-40-1, RP11-626K17.2, TSPY18P, TSPY19P, RPL34P29, RP3-468B3.4, MTND5P22
